Transcription factor: NEUROD1 (neuronal differentiation 1)
Species: Homo sapiens
Database: ChEA3 tissue library, circulatory
Content: genes co-expressed with the factor in samples of this tissue

Co-expressed genes (300):
SLITRK5, GPM6A, CACNA1A, KCNJ3, CADM1, FGF23, FRMPD1, LIPH, RRN3P3, CNNM2, RBM22P2, RP5-994D16.11, BCL2L15, PRRG3, RP11-570L14.1, PAQR8, RP11-382D8.5, KCNJ2, MTND2P12, CTRC, MACC1, CMB9-22P13.1, RPS6KA6, B3GAT2, ZNF302,
DNAAF1, IZUMO2, APOBEC3D, WIPF3, HMGB1P39, RHBG, TMEM105, RASGEF1B, GSDMA, ZNG1E, ACSL6, CD3G, CDH7, MTCO1P25, AL354828.1, ZNF578, KLRK1, MOGAT3, MARVELD3, MIR9-1HG, AC110926.4, FAM153CP, CA14, SLC15A1, BMPR1B,
PCDHA9, GPR35, SLC5A5, PAX5, FAM161B, MLLT3, RAB12, TMEM191C, B3GALT1, SUMO4, LINC03042, AC012454.4, SYT14, TNFSF13B, FAM186A, CDHR4, CTD-2521M24.4, ZNF121, MS4A10, RP4-701O16.5, PEAK3, DDX25, ABHD1, AL354828.2, RASSF6,
CAPN12, TMEM266, IAPP, CNR2, RP11-339B9.1, SLC36A2, ANKRD45, CTB-159G17.3, PLEKHA3, PTAFR, NEDD4L, UBE2L5, GABRG3, NEK5, AC016712.1, CA6, TINCR, BCL11A, ATAD3C, RPL21P135, CYP3A43, CELF4, CPB1, TAT, PHACTR1,
RP11-515E23.1, ZNF396, RP11-58E21.1, SCYL3, BTN3A2, IGHVII-20-3, BACH2, MYL10, RP11-503N18.5, GCNT3, KCNH6, AZU1, SLC26A4, SRARP, RNF157, ZNF835, CHGB, KCNJ15, BCL2L14, RP11-217O12.1, RASGRP4, FCRL2, RP11-617J18.1, AP1M1, ATP1A4,
RP11-791G16.2, RIC3, VRK3, AC019109.1, AC005154.7, LCMT2, CHIAP2, ANKRD62, ADD2, PLD5, GBP1P1, CYP1A2, OLA1P2, STAC2, DCP1A, PAQR7, RSPH10B2, MSR1, MAST1, MINAR2, SCIN, LILRA5, SHOX, MDS2, CCNB3P1,
EFNA5, VWA5B1, MARVELD2, KCNJ14, RP11-34P1.1, ZNF280B, CSF2RA, RP11-15G8.1, SVOP, RGS16, RP11-586D19.1, CFAP251, PRXL2C, CRIPT, LIN52, RSPH10B, CTSW, NCALD, MYO15A, C1QTNF2, RP11-209M4.1, GNG4, SOX11, CLEC3A, KCNT1,
POU2F3, SMIM31, RUNDC3A, FBXO48, ZNF268, WDR97, EIF3EP2, LILRA2, SLC25A45, HMGN1P14, RIC8B, CICP27, GEMIN6, PRAM1, C16orf54, RIMS2, CXCL14, RP11-358L22.2, ETFBKMT, WDR17, C10orf67, KLK11, EMC3-AS1, ELAVL3, RP13-93L13.2,
THRB, TMBIM4, DCD, CTC-543D15.1, UNGP1, CCDC170, RP11-179A10.2, CHST5, MIX23, PCDHGA10, KCNG4, FUT2BP, ATP6V0D2, MIXL1, AC010287.1, GRAMD2A, LYPD5, CNDP1, SFT2D3, NPM1P40, IZUMO1, PTGES3L, TLR10, ZNF385C, RP11-451G4.2,
MEFV, IQCN, VDAC1P8, RIPPLY3, EIF5AP2, ZNF688, RPSAP36, RPL12P38, RP11-484L7.1, RP11-231P20.2, C2orf68, AC005176.2, RHD, NLRP12, TRIM72, EYA1, SV2C, PTMAP5, FGF8, RP11-38O23.4, CTC-479C5.12, DNMT3A, KB-1980E6.2, TBC1D7, VIL1,
ACVR2B, RP11-643G16.4, ANKS1B, AICDA, LLNLF-187D8.1, SENP7, ZNG1C, PAN3, SLC17A8, CEACAM8, KLHL35, BMP3, TTC22, RND1, TMEM68, KLLN, BSND, EFCAB11, EIF4E, RP11-154D6.2, ADAM29, BPNT1, ZBTB3, NOG, RP11-804M7.1,
LSM5, EXPH5, PDZD7, SOCS2, RPL7P41, SLC7A9, KLHL34, PCDHB1, PPIL6, IL5RA, C9orf78, AGMAT, UPB1, SKIDA1, NPAS3, GIPR, ZNF738, METTL16, STPG1, ZNF284, PRR19, FFAR2, ZNF414, C1orf167, PSPN
